Set: PMC6825138-41598 2019 52063 MOESM1 ESM.xlsx-8 STRING BP Up-Gene Names 8
Species: Homo sapiens
Database: Enrichr library Rummagene signatures
Study: PMC6825138
Set type: gene sets mined from supplementary tables of open-access papers
Resource: https://rummagene.com/

Labelled up (12):
ALDH2, CYBB, GAPDH, HP, HPR, LDHA, LDHB, PGK1, PRDX5, PYGL, S100A8, TXN
